microRNA set: establishment of neuroblast polarity
Species: Homo sapiens
Database: miEAA, miRPathDB GO Biological process mature

microRNAs (1):
- hsa-miR-30a-5p
